GO term: response to arsenic-containing substance
Species: Bos taurus
Database: Gene Ontology annotations
Description: Any process that results in a change in state or activity of a cell or an organism (in terms of movement, secretion, enzyme production, gene expression, etc.) as a result of an arsenic stimulus from compounds containing arsenic, including arsenates, arsenites, and arsenides.
Identifier: GO:0046685
Synonyms: response to arsenic
Parent terms: is a response to chemical
Child terms with annotated genes: cellular response to arsenic-containing substance (11); response to arsenite(3-) (1); response to arsenite ion (3); response to sodium arsenite (5)
Aspect: biological process
Evidence codes: IEA electronic annotation; ISS sequence or structural similarity

Genes annotated directly (1):
- RBM4 (RNA binding motif protein 4): involved in, ISS; IEA

Further genes annotated to more specific terms (11):
DAXX, DHX36, GSTO2, HNRNPA1, HSF1, MAPK13, PPIF, SLC38A2, VCP, ZC3H12A, ZFAND1
